# Ptbp2

Organism: Mus musculus
Source: miEAA, miRTarBase mature

microRNAs (6):
mmu-miR-124-3p, mmu-miR-132-3p, mmu-miR-133b-3p, mmu-miR-223-3p, mmu-miR-425-5p, mmu-miR-9-5p
